Cell type: Neural cells, Embryos
Species: Danio rerio
Database: singleCellBase
Subtypes: Spinal cord neural cells; Forebrain; Midbrain; Motor neurons; Progenitor; Differentiated neural; Retinal neurons; Neural crest progenitors
Papers: A single-cell transcriptome atlas for zebrafish development
Tissue: Embryos

Markers, PMID 31782996 (6):
hoxc1a hoxb8a hoxc8a hoxc6b hoxb9a pcna

Markers, PMID 31782996 (3):
- foxg1a (forkhead box G1a)
- pcna (proliferating cell nuclear antigen)
- Sox1

Markers, PMID 31782996 (3):
- en2b (engrailed homeobox 2b)
- otx2a (orthodenticle homeobox 2a)
- pcna (proliferating cell nuclear antigen)

Markers, PMID 31782996 (5):
olig2 pcna isl2a mnx1 isl1a

Markers, PMID 31782996 (2):
- fabp7a (fatty acid binding protein 7, brain, a)
- pcna (proliferating cell nuclear antigen)

Markers, PMID 31782996 (3):
- elavl3 (ELAV like RNA binding protein 3)
- snap25a (synaptosome associated protein 25a)
- pcna (proliferating cell nuclear antigen)

Markers, PMID 31782996 (3):
- alcama (activated leukocyte cell adhesion molecule a)
- lin7a (lin-7 cell polarity scaffold A)
- barhl2 (BarH like homeobox 2)

Markers, PMID 31782996 (3):
- crestin (crestin)
- sox10 (SRY-box transcription factor 10)
- ednrab (endothelin receptor type Ab)
